intellectual developmental disorder, X-linked 99, syndromic, female-restricted
Homo sapiens, GenCC gene-disease validity submissions

Identifier: MONDO:0010502

Genes (1):
- USP9X (ubiquitin specific peptidase 9 X-linked): strong (x-linked, Genomics England PanelApp); strong (x-linked, Labcorp Genetics (formerly Invitae)) PMID:23861879 PMID:24607389; definitive (x-linked, G2P) PMID:24607389 PMID:31443933; strong (x-linked, PanelApp Australia) PMID:26833328 PMID:31443933
